response to salt stress
Homo sapiens, Harmonizome dataset GO Biological Process Annotations

Any process that results in a change in state or activity of a cell or an organism (in terms of movement, secretion, enzyme production, gene expression, etc.) as a result of a stimulus indicating an increase or decrease in the concentration of salt (particularly but not exclusively sodium and chloride ions) in the environment. (Gene Ontology, GO_0009651)

Link: http://amigo.geneontology.org/amigo/term/GO:0009651
Set type: biological process
Association: gene-biological process associations from curated gene annotations
Measurement: association by literature curation

Genes (24):
HSP90AB1 AVP KMO XRCC5 BAX AQP4 TRPV4 NEDD4L AQP1 CAPN3 TNF ANXA7 AQP2 SLC12A6 TP53 XRCC6 TACR3 TH BDKRB2 CYP11A1 AGT MKNK1 OXT EPO
